# erythema nodosum

Organism: Xenopus tropicalis
Source: Alliance of Genome Resources disease annotations
Evidence codes: IEA electronic annotation

A panniculitis that is characterized by sudden onset of painful, erythematous, subcutaneous nodules mainly localized to the pretibial areas. Lesions are usually bilateral and symmetrical, ranging from 1 to 5 cm in diameter.

Associated genes (15):
- LOC100492134 (complement C3): marker via orthology, IEA based on C3 (Hsa)
- tnf (tumor necrosis factor): implicated via orthology, IEA based on TNF (Hsa)
- gstm1 (glutathione S-transferase mu 1): implicated via orthology, IEA based on GSTM1 (Hsa)
- vdr (vitamin D receptor): implicated via orthology, IEA based on VDR (Hsa)
- LOC101734099 (complement C3): marker via orthology, IEA based on C3 (Hsa)
- mhc1-uca (major histocompatibility complex, class 1, UC alpha chain): implicated via orthology, IEA based on HLA-B (Hsa)
- LOC100497762 (complement C3): marker via orthology, IEA based on C3 (Hsa)
- c3 (complement C3): marker via orthology, IEA based on C3 (Hsa)
- mhc1-uaa (major histocompatibility complex, class I, UA alpha chain): implicated via orthology, IEA based on HLA-B (Hsa)
- lta (lymphotoxin alpha): implicated via orthology, IEA based on LTA (Hsa)
- LOC108646250 (complement C3): marker via orthology, IEA based on C3 (Hsa)
- cfb (complement factor B): marker via orthology, IEA based on CFB (Hsa)
- LOC100491968 (complement C3): marker via orthology, IEA based on C3 (Hsa)
- LOC100497914 (complement C3): marker via orthology, IEA based on C3 (Hsa)
- LOC100492966 (A.superbus venom factor 1): marker via orthology, IEA based on C3 (Hsa)

Identifier: DOID:0080750
Parent terms: is a panniculitis; is a Drug Eruptions; is a Erythema
